WP1600 Nicotine metabolism
Homo sapiens, miEAA, miRWalk Pathways mature

microRNAs (2):
hsa-let-7e-5p hsa-miR-26b-5p
